Organism: Homo sapiens
Source: TFLink, small- and large-scale evidence

Targets (2):
TCF3, TCF7L1

Transcription factor: FIGLA (folliculogenesis specific bHLH transcription factor)
